Compounds and their targets, Probes & Drugs
Organism: Homo sapiens

PD081947: PIK3CA (biochemical pActivity 7.41); MTOR (biochemical pActivity 8.72); PIK3CG (biochemical pActivity 6.81)
PD142671: PIK3CA (biochemical pActivity 7.42; cellular pActivity 7.42)
PD083103: PIK3CA (biochemical pActivity 7.43); MTOR (biochemical pActivity 6.08)
PD082704: PIK3CA (biochemical pActivity 7.44); MTOR (biochemical pActivity 9.26)
PD081855: PIK3CA (biochemical pActivity 7.46); MTOR (biochemical pActivity 9.7; cellular pActivity 9.7)
PD083171: PIK3CA (biochemical pActivity 7.46); MTOR (cellular pActivity 8.96)
PD080925: PIK3CA (biochemical pActivity 7.48); MTOR (biochemical pActivity 6.08)
PD085036: PIK3CA (biochemical pActivity 7.51); MTOR (biochemical pActivity 5.77)
PD082071: PIK3CA (biochemical pActivity 7.52); MTOR (cellular pActivity 9.15)
PD083861: PIK3CA (biochemical pActivity 7.55); PIK3CG (biochemical pActivity 6.83); MTOR (biochemical pActivity 8.81)
PD084266: PIK3CA (biochemical pActivity 7.55); PIK3R1 (biochemical pActivity 7.55); HDAC1 (cellular pActivity 8.58)
PD081474: PIK3CA (biochemical pActivity 7.55); PIK3R1 (biochemical pActivity 7.55); HDAC1 (cellular pActivity 8.94)
PD083119: PIK3CA (biochemical pActivity 7.57); MTOR (cellular pActivity 8.74)
PD082851: PIK3CA (biochemical pActivity 7.58); PIK3CG (biochemical pActivity 6.29); MTOR (cellular pActivity 6.54)
PD083366: PIK3CA (biochemical pActivity 7.62); MTOR (biochemical pActivity 5.64)
PD081803: PIK3CA (biochemical pActivity 7.62); MTOR (biochemical pActivity 5.83)
PD140070: PIK3CA (biochemical pActivity 7.62); PIK3CG (covalent; biochemical pActivity 4.91)
PD142945: PIK3CA (biochemical pActivity 7.62; cellular pActivity 7.62)
PD081005: PIK3CA (biochemical pActivity 7.63); PIK3CG (biochemical pActivity 7.16); MTOR (biochemical pActivity 8.8)
PD129038: PIK3CA (biochemical pActivity 7.64)
PD083823: PIK3CA (biochemical pActivity 7.64); MTOR (cellular pActivity 8.85)
PD082570: PIK3CA (biochemical pActivity 7.68); MTOR (cellular pActivity 9.1)
ALPELISIB: PIK3CA (biochemical pActivity 7.73)
PD082061: PIK3CA (biochemical pActivity 7.74); MAP3K12 (biochemical pActivity 6.15)
PD082961: PIK3CA (biochemical pActivity 7.75); MTOR (cellular pActivity 9.52)
PD142672: PIK3CA (biochemical pActivity 7.75; cellular pActivity 7.74)
VS-5584 analog: PIK3CA (biochemical pActivity 7.77); MTOR (biochemical pActivity 6.82)
PD084734: PIK3CA (biochemical pActivity 7.77); MTOR (cellular pActivity 9.52)
PD084050: PIK3CA (biochemical pActivity 7.82); MTOR (biochemical pActivity 5.87)
PD082907: PIK3CA (biochemical pActivity 7.82); MTOR (biochemical pActivity 6.82); PIK3CG (biochemical pActivity 6.4)
PD085195: PIK3CA (biochemical pActivity 7.85); MTOR (cellular pActivity 9.29)
PD083135: PIK3CA (biochemical pActivity 7.85); PIK3CG (biochemical pActivity 7.13); MTOR (biochemical pActivity 9.49)
PD081658: PIK3CA (biochemical pActivity 7.92); MTOR (biochemical pActivity 9.22)
PD084670: PIK3CA (biochemical pActivity 7.98); MTOR (biochemical pActivity 9.24); PIK3CG (biochemical pActivity 7.31)
PD085360: PIK3CA (biochemical pActivity 7.98); PIK3CG (biochemical pActivity 7.31); MTOR (biochemical pActivity 9.24)
PD083291: PIK3CA (biochemical pActivity 8.08); MTOR (biochemical pActivity 5.83)
PD081632: PIK3CA (biochemical pActivity 8.1); CYP3A4 (biochemical pActivity 6.1)
WYE-28: PIK3CA (biochemical pActivity 8.22); MTOR (cellular pActivity 10.1)
RG7422: PIK3CA (biochemical pActivity 8.3)
PD082771: PIK3CA (biochemical pActivity 8.3); MTOR (biochemical pActivity 6.06)
